PD229908
Homo sapiens, Probes & Drugs

Targets (14):
- ALDH1A1 (aldehyde dehydrogenase 1 family member A1): biochemical pActivity 4.4
- FFP: biochemical pActivity 4.3
- FTL (ferritin light chain): biochemical pActivity 4.45
- GAA (alpha glucosidase): biochemical pActivity 6.75
- HTT (huntingtin): biochemical pActivity 4.85
- KDM4E (lysine demethylase 4E): biochemical pActivity 4.4
- KMT2A (lysine methyltransferase 2A): biochemical pActivity 4.15
- LMNA (lamin A/C): biochemical pActivity 4.45
- MAPK1 (mitogen-activated protein kinase 1): biochemical pActivity 4.45
- MAPT (microtubule associated protein tau): biochemical pActivity 4.62
- MEN1 (menin 1): biochemical pActivity 4.95
- POLB (DNA polymerase beta): biochemical pActivity 4.05
- RAD52 (RAD52 DNA repair protein): biochemical pActivity 5.06
- RORC (RAR related orphan receptor C): biochemical pActivity 4.68
